# CADPS2

Organism: Homo sapiens
Source: miEAA, miRTarBase mature

microRNAs (18):
hsa-miR-6832-3p hsa-miR-3127-3p hsa-miR-1256 hsa-miR-5684 hsa-miR-192-5p hsa-miR-181d-5p hsa-miR-181b-5p hsa-miR-181a-5p hsa-miR-506-5p hsa-miR-6826-3p hsa-miR-3679-3p hsa-miR-4262 hsa-miR-181c-5p hsa-miR-6756-3p hsa-miR-335-5p hsa-miR-4642 hsa-miR-30c-5p hsa-miR-215-5p
